GO term: muscle tendon junction
Species: Bos taurus
Database: Gene Ontology annotations
Description: A cell-substrate junction found at the terminal anchorage site of skeletal muscle cells to tendons.
Identifier: GO:0005927
Synonyms: myotendinous junction
Parent terms: is a cell-substrate junction
Aspect: cellular component
Evidence codes: IBA biological aspect of ancestor; IEA electronic annotation

Genes annotated directly (3):
- HMCN1 (hemicentin 1): located in, IEA
- NRAP (nebulin related anchoring protein): located in, IEA
- SMPX (small muscle protein X-linked): located in, IEA | is active in, IBA
